Organism: Danio rerio
Source: ZFIN single-gene phenotypes, by affected structure or process (part 1 of 2)
Aspect: zebrafish anatomy

Genes whose perturbation gives this phenotype (303):
- abcc9: (apoptotic process increased occurrence) abcc9<hu11838/hu11838> ZDB-PUB-191003-4; (malformed) abcc9<hu11838/hu11838> ZDB-PUB-191003-4; (increased size) abcc9<hu11838/hu11838> ZDB-PUB-191003-4
- abraa (actin binding Rho activating protein a): (decreased size) WT + MO1-abraa ZDB-PUB-120724-16
- actc1a: (dilated) actc1a<s434/s434> (AB) ZDB-PUB-120706-15
- actn2b (actinin, alpha 2b): (increased size) AB + MO2-actn2b ZDB-PUB-120125-17
- actn3a: (decreased contractility) WT + MO1-actn3a ZDB-PUB-150628-2
- acvr1l: (deformed) acvr1l<sk42/sk42>; f2Tg ZDB-PUB-090302-8
- adamts9: (contractility) loc<m543/m543> (AB) ZDB-PUB-970210-24; (decreased strength) loc<m543/m543> (AB) ZDB-PUB-970210-24
- adap2: (decreased size) AB + MO1-adap2 ZDB-PUB-140513-180
- adcy9a: (decreased size) AB + MO1-adcy9 ZDB-PUB-200424-1
- add3a: (cardiac muscle cell circular) f1Tg + MO1-add3a ZDB-PUB-100518-4; (decreased contractility) f1Tg + MO1-add3a ZDB-PUB-100518-4; (malformed) f1Tg + MO1-add3a ZDB-PUB-100518-4; 1 more
- adora2aa: (decreased contractility) WT + MO1-adora2aa ZDB-PUB-130131-22
- ajuba (ajuba LIM protein): (cardiac muscle cell increased amount) s883Tg + MO1-ajuba ZDB-PUB-120718-2
- alcama: (elongated) alcama<bns244/bns244> ZDB-PUB-190405-15
- alms1: (morphology) alms1<umd2/umd2> ZDB-PUB-190621-9; (increased thickness) alms1<umd2/umd2> ZDB-PUB-190621-9
- apc: (mislocalised radially) apc<hu745/hu745> ZDB-PUB-090106-17
- api5: (increased volume) WIK + CRISPR1-api5 + CRISPR2-api5 + CRISPR3-api5 ZDB-PUB-220514-8
- arnt2: (increased size) arnt2<hi1715Tg/hi1715Tg> ZDB-PUB-090422-17; (decreased thickness) arnt2<hi1715Tg/hi1715Tg> ZDB-PUB-090422-17
- asb2b: (dilated) WT + MO2-asb2b ZDB-PUB-211201-6; (dilated) WT + MO1-asb2b ZDB-PUB-211201-6; (glycosaminoglycan increased amount) WT + MO1-asb2b ZDB-PUB-211201-6
- atf3: (atrophied) atf3<zf3482/zf3482> ZDB-PUB-200606-7; (endocardium decreased amount) atf3<zf3482/zf3482>; f2Tg ZDB-PUB-200606-7; (cardiac muscle cell decreased amount) atf3<zf3482/zf3482>; f2Tg ZDB-PUB-200606-7
- atg5: (increased distribution) AB + MO4-atg5 ZDB-PUB-140321-6; (mislocalised) AB + MO4-atg5 ZDB-PUB-140321-6
- atg7: (increased distribution) AB + MO1-atg7 ZDB-PUB-140321-6; (mislocalised) AB + MO1-atg7 ZDB-PUB-140321-6
- atp1b2b: (decreased size) AB + MO3-atp1b2b ZDB-PUB-080922-14; (decreased size) AB + MO4-atp1b2b ZDB-PUB-080922-14
- atp2a2a: (decreased contractility) WT + MO1-atp2a2a ZDB-PUB-051207-8; (collapsed) WT + MO1-atp2a2a ZDB-PUB-051207-8
- atp2a2b: (inverted) s843Tg + MO1-atp2a2b ZDB-PUB-190511-6
- atp5mk: (decreased functionality) nkhspGFF3AEt + MO1-atp5md + MO2-atp5md ZDB-PUB-171214-2; (heart contraction decreased process quality) nkhspGFF3AEt + MO1-atp5md + MO2-atp5md ZDB-PUB-171214-2
- bag3 (BAG cochaperone 3): (increased area) bag3<xu083/xu083> ZDB-PUB-190908-3; (increased size) bag3<xu083/xu083> ZDB-PUB-190908-3; (anatomical surface increased area) bag3<xu083/xu083> ZDB-PUB-220429-14; 2 more
- becn1: (mislocalised) AB + MO2-becn1 ZDB-PUB-140321-6; (increased distribution) AB + MO2-becn1 ZDB-PUB-140321-6
- bem: (contractility) bem<m281/m281> (AB) ZDB-PUB-970210-24
- bin1b: (decreased contractility) WT + MO1-bin1b ZDB-PUB-111206-4
- birc5b: (decreased size) WT + MO1-birc5b ZDB-PUB-090330-14
- bmp10: (increased perimeter) bmp10<pt527/pt527> ZDB-PUB-191213-6; (increased size) bmp10<pt527/pt527> ZDB-PUB-191213-6
- bmp2b: (myofibril disorganized) AB + MO3-bmp2b ZDB-PUB-070330-16
- cacna1c: (decreased size) cacna1c<m458/m458> ZDB-PUB-011205-2; (morphology) f2Tg + MO1-cacna1c ZDB-PUB-141224-6; (decreased size) cacna1c<m379/m379> ZDB-PUB-011205-2; 2 more
- cacnb2a (calcium voltage-gated channel auxiliary subunit beta 2a): (decreased volume) WT + MO1-cacnb2a ZDB-PUB-120127-3; (has fewer parts of type cardiac muscle cell) WT + MO1-cacnb2a ZDB-PUB-120127-3; (cardiac muscle cell decreased area) s883Tg + MO1-cacnb2a ZDB-PUB-120127-3; 2 more
- cald1b (caldesmon 1b): (elongated) WT + MO1-cald1b ZDB-PUB-081114-14; (elongated) WT + MO2-cald1b ZDB-PUB-081114-14
- cbfb: (dilated) AB/TU + MO2-cbfb ZDB-PUB-100719-23
- ccm2: (dilated) ccm2<hi296aTg> ZDB-PUB-090807-12
- ccm2l: (increased size) la116Tg + MO3-ccm2l ZDB-PUB-151106-1
- cdh5: (elongated) AB + MO5-cdh5 ZDB-PUB-100126-18
- cdk9: (cardiac muscle cell decreased amount) f1Tg + MO3-cdk9 ZDB-PUB-151107-2; (decreased size) f1Tg + MO3-cdk9 ZDB-PUB-151107-2
- cemip2: (non-contractile) cemip2<sk38/sk38> ZDB-PUB-110914-2; (malformed) cemip2<sk38/sk38>; zf528Tg ZDB-PUB-110914-2; (bifurcated) cemip2<sk38/sk38> ZDB-PUB-110914-2; 2 more
- cfdp1: (dilated) cfdp1<aa106/+> ZDB-PUB-230812-44
- cga: (increased size) WT + MO1-cga ZDB-PUB-080722-6
- cited2: (increased size) AB + MO2-cited2 ZDB-PUB-190807-2; (increased size) AB + MO1-cited2 ZDB-PUB-190807-2; (increased size) AB + MO1-cited2 + MO2-cited2 ZDB-PUB-190807-2
- cmlc1: (contractility) cmlc1<m647/m647> (AB) ZDB-PUB-970210-24; (decreased diameter) cmlc1<m647/m647> ZDB-PUB-090204-16; (sarcomere immature) WT + MO2-cmlc1 ZDB-PUB-090204-16; 5 more
- cntrob: (mislocalised) WT + MO1-cntrob ZDB-PUB-180223-1
- crip1: (decreased functionality) WT + MO1-crip1 ZDB-PUB-170201-10
- crip2: (decreased functionality) WT + MO4-crip2 ZDB-PUB-170201-10
- cryaba: (decreased functionality) WT + MO1-cryaba ZDB-PUB-150414-8
- cryabb: (decreased functionality) WT + MO1-cryabb ZDB-PUB-150414-8
- csmd1a: (increased size) WT + CRISPR5-csmd1a + CRISPR6-csmd1a ZDB-PUB-250109-171
- csnk1a1: (dilated) csnk1a1<hi1002Tg> ZDB-PUB-090807-12
- csrp3: (absent) csrp3<fdu30/fdu30> ZDB-PUB-190304-1
- ctsk: (decreased amount) ctsk<ggc1/ggc1> ZDB-PUB-201020-13; (decreased amount) ctsk<ggc2/ggc2> ZDB-PUB-201020-13
- cul4a: (shape) TU + MO2-cul4a ZDB-PUB-141003-3; (cell spatial pattern) TU + MO2-cul4a ZDB-PUB-141003-3
- cxxc5a: (decreased angle to atrium) hn1Tg + MO3-cxxc5a ZDB-PUB-160415-8
- cyp11a1.1: (inverted) s843Tg + MO3-cyp11a1.1 ZDB-PUB-190511-6
- cyp19a1b: (decreased length) WT + MO4-cyp19a1b ZDB-PUB-191108-23
- dab2: (cardiac muscle cell decreased amount) f2Tg/+ + CRISPR1-dab2 ZDB-PUB-160113-5
- ddl: (non-contractile) ddl<s563/s563> ZDB-PUB-080519-1; (non-contractile) ddl<s275/s275> ZDB-PUB-080519-1
- dhfr: (structure) WT + MO1-dhfr ZDB-PUB-070726-22
- dnajb6b: (lipid increased amount) dnajb6b<xu0411Gt/xu0411Gt> ZDB-PUB-220429-14
- dre-mir-138: (cardiac muscle cell circular) s883Tg + MO1-dre-mir-138 ZDB-PUB-081114-21; (cardiac muscle cell circular) AB + MO1-dre-mir-138 ZDB-PUB-081114-21; (cardiac muscle cell circular) AB + MO2-dre-mir-138 ZDB-PUB-081114-21
- dre-mir-143-1: (decreased contractility) f1Tg + MO3-dre-mir-143-1 ZDB-PUB-100518-4; (cardiac muscle cell circular) f1Tg + MO1-dre-mir-143-1 ZDB-PUB-100518-4; (cardiac muscle cell decreased size) f1Tg + MO1-dre-mir-143-1 ZDB-PUB-100518-4; 3 more
- dre-mir-19b (microRNA 19b): (ventricular cardiac muscle cell action potential increased duration) WT + MO2-dre-mir-19b ZDB-PUB-161103-6; (cardiac muscle contraction decreased magnitude) WT + MO1-dre-mir-19b ZDB-PUB-161103-6
- dre-mir-731: (increased size) dre-mir-731<zf3567/zf3567> (AB) ZDB-PUB-220330-5; (increased size) AB + MO1-dre-mir-731 ZDB-PUB-220330-5
- dsc2l: (decreased contractility) WT + MO7-dsc2l ZDB-PUB-210331-7; (decreased contractility) WT + MO6-dsc2l ZDB-PUB-210331-7
- eif3hb: (increased distance atrium) AB/TU + MO2-eif3hb ZDB-PUB-100601-7
- elavl1b: (decreased contractility) WT + MO1-elavl1b ZDB-PUB-150628-2; (dilated) WT + MO1-elavl1b ZDB-PUB-150628-2
- elna (elastin a): (increased size) elna<sa12235/sa12235> ZDB-PUB-230706-52
- emd: (cardiac conduction decreased process quality) WT + CRISPR1-emd + CRISPR2-emd + CRISPR3-emd + CRISPR4-emd ZDB-PUB-200125-8
- eng: (increased volume) eng<ump11/ump11>; twu34Tg (AB) ZDB-PUB-230602-39; (increased size) eng<ump11/ump11>; ko05Tg; la116Tg (AB) ZDB-PUB-230602-39
- erbb2: (decreased contractility) erbb2<st61/st61> ZDB-PUB-101101-3
- erp44: (morphology) WT + MO1-erp44 ZDB-PUB-141022-5
- esco2: (decreased size) esco2<hi2865Tg> ZDB-PUB-090807-12
- ezh2: (decreased size) ezh2<hu5670/hu5670> ZDB-PUB-160506-10; (decreased amount) ezh2<hu5670/hu5670>; twu34Tg ZDB-PUB-160506-10
- f11r.1: (decreased size) jam<tr254a/tr254a> ZDB-PUB-970210-34
- fabp3: (position) WT + MO1-fabp3 ZDB-PUB-130722-4; (decreased thickness) WT + MO1-fabp3 ZDB-PUB-130722-4
- fbln8: (hypoplastic) twu34Tg + MO2-fbln8 ZDB-PUB-140513-222
- fermt2: (decreased size) WT + MO1-fermt2 ZDB-PUB-080124-8; (decreased contractility) WT + MO1-fermt2 ZDB-PUB-080124-8; (dilated) WT + MO1-fermt2 ZDB-PUB-080124-8
- fgf8a: (cardiac muscle cell decreased amount) f2Tg/+; twu26Tg/+ + MO2-fgf8a ZDB-PUB-090429-10; (cardiac muscle cell decreased amount) fgf8a<ti282a/ti282a>; f2Tg ZDB-PUB-080722-27; (decreased length) fgf8a<ti282a/ti282a> ZDB-PUB-000104-3; 1 more
- fhl1a: (increased size) WT + MO1-fhl1a + MO2-fhl1a ZDB-PUB-130312-7; (increased size) hsc4Tg + MO1-fhl1a + MO2-fhl1a ZDB-PUB-130312-7; (has extra parts of type cell) WT + MO1-fhl1a + MO2-fhl1a ZDB-PUB-130312-7; 1 more
- flncb: (truncated) f1Tg + MO2-flncb + MO4-tp53 ZDB-PUB-161224-6
- flt1 (fms related receptor tyrosine kinase 1): (decreased contractility) WT + MO1-flt1 ZDB-PUB-050711-7; (non-contractile) WT + MO1-flt1 ZDB-PUB-050711-7
- flt4 (fms related receptor tyrosine kinase 4): (lacks all parts of type cardiac lymphatic endothelial cluster) flt4<um203/um203>; nz101Tg; y1Tg ZDB-PUB-191110-11
- fntb: (decreased size) twu34Tg + MO2-fntb ZDB-PUB-141218-3
- fosl2: (decreased size) fosl2<fb15/fb15>; f1Tg ZDB-PUB-160107-8; (cardiac muscle cell decreased amount) fosl2<fb16/fb16>; f2Tg ZDB-PUB-160107-8; (cardiac muscle tissue growth increased rate) fosl2<fb16/fb16>; hsc6Tg ZDB-PUB-160107-8; 4 more
- foxc1a: (decreased size) foxc1a<nju19/nju19>; s843Tg ZDB-PUB-171123-5; (decreased distribution) foxc1a<nju19/nju19> ZDB-PUB-171123-5; (decreased amount) foxc1a<nju19/nju19> ZDB-PUB-171123-5; 6 more
- furina: (trabecula formation decreased process quality) furina<pku336/pku336>; fb7Tg/fb7Tg ZDB-PUB-211009-4
- fxr1: (tubular) WT + MO1-fxr1 ZDB-PUB-090807-7
- fzd7a: (actomyosin polarity) fzd7a<e3/e3>; s974Tg ZDB-PUB-181212-27; (actomyosin spatial pattern) fzd7a<e3/e3>; s974Tg ZDB-PUB-181212-27
- gata1a: (increased amount) ig11Tg + MO1-gata1a ZDB-PUB-160726-3
- gata4: (increased size) gata4<wcm6/wcm6> ZDB-PUB-200626-2
- gata5: (cardiac muscle contraction decreased frequency) WIK + CRISPR4-gata5 + CRISPR5-gata5 + CRISPR6-gata5 ZDB-PUB-220514-8; (malformed) WIK + CRISPR4-gata5 ZDB-PUB-220514-8; (cardiac muscle contraction decreased frequency) WIK + CRISPR4-gata5 ZDB-PUB-220514-8; 2 more
- gata6: (has fewer parts of type cardiac muscle cell) gata6<wcm7/wcm7>; f2Tg; twu34Tg ZDB-PUB-200626-2; (decreased size) gata6<wcm7/wcm7> ZDB-PUB-200626-2
- gdf3: (decreased size) f1Tg + MO2-gdf3 ZDB-PUB-120529-17
- get3 (guided entry of tail-anchored proteins factor 3, ATPase): (shape) get3<re02/re02> ZDB-PUB-190830-10; (decreased thickness) get3<re02/re02> ZDB-PUB-190830-10
- gin: (non-contractile) gin<m155/m155> (AB) ZDB-PUB-970210-24; (non-contractile) gin<m739/m739> (AB) ZDB-PUB-970210-24; (non-contractile) gin<m47/m47> (SING) ZDB-PUB-970210-24
- gja1b: (decreased contractility) AB/TU + MO6-gja1b ZDB-PUB-210209-2; (increased amount) gja1b<lh10/lh10> ZDB-PUB-210812-7
- gja3: (malformed) gja3<s226/s226>; s843Tg ZDB-PUB-100806-12
- gjb10: (decreased functionality) ko07Tg + CRISPR1-gjb10 ZDB-PUB-201015-17
- gjd6: (dilated) gjd6<jk65/jk65> (TL) ZDB-PUB-080326-9; (dilated) WT + MO1-gjd6 ZDB-PUB-080326-9
- gpr161b: (orientation atrium) twu34Tg + MO2-gpr161b ZDB-PUB-080902-26; (orientation atrium) WT + MO1-gpr161b ZDB-PUB-080902-26; (orientation atrium) WT + MO2-gpr161b ZDB-PUB-080902-26
- grem2b: (morphology) AB/TL + MO3-grem2b ZDB-PUB-121214-8
- grk3: (decreased size) WT + MO1-grk3 ZDB-PUB-140812-18
- gstk1: (volume) ko07Tg + CRISPR1-gstk1 ZDB-PUB-160706-2
- gstm.3: (cardiac muscle contraction irregular rhythm) gstm.3<zf3368/zf3368> ZDB-PUB-200710-28; (cardiac muscle contraction irregular rhythm) gstm.3<zf3368/+> ZDB-PUB-200710-28
- haal: (contractility) haal<m235/m235> ZDB-PUB-970210-24; (decreased strength) haal<m235/m235> ZDB-PUB-970210-24
- hace1: (elongated) AB + MO1-hace1 ZDB-PUB-171013-4; (decreased thickness) AB + MO1-hace1 ZDB-PUB-171013-4
- hand2 (heart and neural crest derivatives expressed 2): (structure) WT + MO1-hand2 ZDB-PUB-070726-22; (decreased size) AB + MO2-hand2 ZDB-PUB-090720-3; (shape) AB + MO2-hand2 ZDB-PUB-090720-3
- hbegfb: (increased size) WT + MO1-hbegfb ZDB-PUB-081218-7
- hdac1: (decreased size) AB + MO6-hdac1 ZDB-PUB-211103-2; (cardiac muscle cell decreased amount) hdac1<ulm107/ulm107>; ulm106Tg (AB) ZDB-PUB-211103-2; (decreased size) hdac1<ulm107/ulm107>; ulm106Tg (AB) ZDB-PUB-211103-2; 8 more
- hey2: (cell population proliferation increased occurrence) hey2<hsc25/hsc25>; fb7Tg ZDB-PUB-181026-14; (cardiac muscle cell increased amount) hey2<hsc25/hsc25>; hsc4Tg ZDB-PUB-181026-14; (decreased size) hey2<hsc25/hsc25>; twu34Tg ZDB-PUB-181026-14; 4 more
- hhatla: (increased distribution) WT + MO1-hhatla ZDB-PUB-201020-4; (increased amount) WT + MO1-hhatla ZDB-PUB-201020-4; (deformed) twu34Tg + MO1-hhatla ZDB-PUB-201020-4; 2 more
- hmox1a (heme oxygenase 1a): (increased volume) WT + MO2-hmox1a ZDB-PUB-160320-6
- hnf1ba: (non-contractile) hnf1ba<s917/s917> ZDB-PUB-080519-1
- hs3st1l1: (heart contraction decreased process quality) WT + MO2-hs3st1l1 ZDB-PUB-140127-25; (heart contraction decreased process quality) WT + MO1-hs3st1l1 ZDB-PUB-140127-25; (sarcomere disorganized) WT + MO1-hs3st1l1 ZDB-PUB-140127-25; 5 more
- hspb7: (malformed) WIK + CRISPR1-hspb7 + CRISPR2-hspb7 + CRISPR3-hspb7 ZDB-PUB-220514-8
- hspd1: (mitochondrion decreased size) hspd1<zp7/zp7> ZDB-PUB-200611-6; (sarcomere decreased thickness) hspd1<zp7/zp7> ZDB-PUB-200611-6; (sarcomere decreased thickness) hspd1<zp7/+> ZDB-PUB-200611-6; 8 more
- hspg2: (elongated) zn1Tg + MO1-hspg2 ZDB-PUB-080429-1
- icam3 (intercellular adhesion molecule 3): (has fewer parts of type cardiac muscle cell) icam3<as31Gt> ZDB-PUB-180520-2; (decreased thickness) icam3<as31Gt> ZDB-PUB-180520-2
- id4: (mislocalised) id4<bns18/bns18> ZDB-PUB-160220-8
- ift88: (decreased amount) s940Tg; vc6Tg + MO1-ift88 + MO3-ift88 ZDB-PUB-151204-10
- igf1ra: (hypoplastic) WT + MO1-igf1ra + MO2-igf1ra ZDB-PUB-060531-4; (structure) WT + MO1-igf1ra + MO2-igf1ra ZDB-PUB-060531-4
- igf1rb (insulin like growth factor 1b receptor): (hypoplastic) WT + MO1-igf1rb + MO2-igf1rb ZDB-PUB-060531-4; (structure) WT + MO1-igf1rb + MO2-igf1rb ZDB-PUB-060531-4
- ik: (increased size) WT + MO1-ik ZDB-PUB-081218-7
- il11a: (cardiac mesenchymal cell increased amount) il11a<uwk25Tg/uwk25Tg>; em15Tg/em15Tg ZDB-PUB-241114-59; (peripheral region increased amount) il11a<uwk25Tg/uwk25Tg>; y1Tg/y1Tg ZDB-PUB-241114-59; (blood vessel increased amount) il11a<uwk25Tg/uwk25Tg>; y1Tg/y1Tg ZDB-PUB-241114-59; 1 more
- ilk: (decreased contractility) WT + MO2-ilk ZDB-PUB-060825-15; (decreased contractility) WT + MO1-ilk ZDB-PUB-060825-15; (contractility) ilk<m347/m347> (AB) ZDB-PUB-970210-24; 3 more
- iqgap2: (decreased size) f1Tg + MO6-iqgap2 ZDB-PUB-221228-3
- isl2a: (position) isl2a<uhm2/uhm2> ZDB-PUB-170121-4
- isl2b: (cardiac muscle cell decreased amount) isl2b<uhm1/uhm1> ZDB-PUB-170121-4; (decreased size) isl2b<uhm1/uhm1> ZDB-PUB-170121-4
- itga3b: (cell population proliferation decreased process quality) itga3b<sa22024/sa22024> ZDB-PUB-220206-3; (membrane absent) WT + MO3-itga3b ZDB-PUB-220206-3; (membrane absent) itga3b<sa22024/+> ZDB-PUB-220206-3; 8 more
- itgb1b: (decreased volume) WT + MO1-itgb1b ZDB-PUB-150828-8
- jmjd6: (aplastic) WT + MO2-jmjd6 ZDB-PUB-041008-11
- junba (JunB proto-oncogene, AP-1 transcription factor subunit a): (dilated) AB/TU + MO1-junba ZDB-PUB-100719-23
- kat2a: (morphology) WT + CRISPR1-kat2a ZDB-PUB-171128-11; (size) WT + CRISPR1-kat2a ZDB-PUB-171128-11; (size) WT + MO2-kat2a ZDB-PUB-171128-11; 3 more
- kat2b: (size) WT + MO3-kat2b ZDB-PUB-171128-11; (morphology) WT + MO2-kat2b ZDB-PUB-171128-11; (morphology) WT + CRISPR1-kat2b ZDB-PUB-171128-11; 3 more
- kcnh6a: (contractility) kcnh6a<tb218/tb218> ZDB-PUB-970210-25; (non-functional) kcnh6a<s213/s213> ZDB-PUB-070711-4; (action potential) kcnh6a<m230/+> ZDB-PUB-080309-4; 10 more
- kcnj8: (increased size) kcnj8<hu11872/+> ZDB-PUB-181026-16; (increased size) kcnj8<hu11872/hu11872> ZDB-PUB-181026-16
- kdm6al: (orientation atrium) co10Tg + MO2-kdm6al + MO3-kdm6al ZDB-PUB-150515-6
- kif20a: (increased thickness) WT + MO1-kif20a ZDB-PUB-180123-13
- klhl24a: (morphology) AB + MO1-klhl24a ZDB-PUB-190205-8
- klhl31: (deformed) s883Tg + MO1-klhl31 ZDB-PUB-090310-18
- kmt2d: (orientation atrium) co10Tg + MO2-kmt2d + MO4-kmt2d ZDB-PUB-150515-6; (hypoplastic) kmt2d<zy59/zy59>; la116Tg ZDB-PUB-190904-3; (lumen obstructed) kmt2d<zy59/zy59>; la116Tg ZDB-PUB-190904-3; 1 more
- krit1: (increased size) krit1<m775/m775> ZDB-PUB-970210-25; (increased size) krit1<ty219c/ty219c> ZDB-PUB-970210-25
- lamb1a: (increased amount) lamb1a<sh590/sh590> ZDB-PUB-210928-13
- lamp2: (cardiac myofibril increased contractility) lamp2<xu082/xu082> (WIK) ZDB-PUB-190624-9; (cardiac muscle cell contraction increased process quality) lamp2<xu082/xu082> (WIK) ZDB-PUB-190624-9
- larp7: (cardiac muscle cell increased amount) f1Tg + MO2-larp7 ZDB-PUB-151107-2
- lbx2: (increased size) lbx2<zf3009/zf3009> ZDB-PUB-180421-1; (morphology) lbx2<zf3009/zf3009> ZDB-PUB-180421-1; (increased size) lbx2<zf3010/zf3010> ZDB-PUB-180421-1; 1 more
- ldb3a: (morphology) WT + MO1-ldb3a ZDB-PUB-060921-23
- leo1: (collapsed) leo1<la1186/la1186> ZDB-PUB-100302-4
- lims1: (decreased functionality) AB/TU + MO1-lims1 ZDB-PUB-110628-16
- lims2: (decreased functionality) AB/TU + MO1-lims2 ZDB-PUB-110628-16
- llgl1: (cardiac muscle cell decreased amount) WT + MO1-llgl1 ZDB-PUB-200828-4; (morphology) WT + MO1-llgl1 ZDB-PUB-200828-4; (cardiac muscle cell circular) WT + MO1-llgl1 ZDB-PUB-200828-4
- lmna: (decreased functionality) lmna<ot300/ot300> ZDB-PUB-211003-3; (cardiac conduction decreased process quality) lmna<bw25/bw25> ZDB-PUB-200125-8; (shape) sd2Tg; zf3671Tg + MO6-lmna ZDB-PUB-220330-10; 1 more
- lmo2: (decreased volume) WIK + CRISPR3-lmo2 ZDB-PUB-220514-8; (cardiac muscle contraction decreased frequency) WIK + CRISPR2-lmo2 + CRISPR3-lmo2 + CRISPR4-lmo2 ZDB-PUB-220514-8; (malformed) WIK + CRISPR2-lmo2 + CRISPR3-lmo2 + CRISPR4-lmo2 ZDB-PUB-220514-8; 2 more
- lmo7b: (mislocalised) WT + MO2-lmo7b ZDB-PUB-081203-21; (mislocalised) WT + MO1-lmo7b ZDB-PUB-081203-21
- loa: (aplastic) loa<tu29d/tu29d> ZDB-PUB-970210-25
- lrp2a: (cardiac muscle cell decreased amount) twu277Tg + MO1-lrp2a ZDB-PUB-201003-9; (decreased size) twu277Tg + MO1-lrp2a ZDB-PUB-201003-9; (cardiac muscle cell decreased amount) sd12Tg/sd12Tg + MO1-lrp2a ZDB-PUB-201003-9; 4 more
- lrrc10: (decreased size) AB + MO1-lrrc10 ZDB-PUB-070711-20; (decreased volume) AB + MO1-lrrc10 ZDB-PUB-070711-20
- ltbp3: (has fewer parts of type cardiac muscle cell) f2Tg + MO2-ltbp3 ZDB-PUB-110609-24; (has fewer parts of type ventricular endocardium) y7Tg + MO2-ltbp3 ZDB-PUB-110609-24; (physical object quality) fb1Tg; fb2Tg + MO2-ltbp3 ZDB-PUB-110609-24
- ly75: (decreased contractility) WT + MO1-ly75 ZDB-PUB-130131-22
- lztr1: (hypertrophic) lztr1<zf3274/zf3274> (AB) ZDB-PUB-191231-11
- maml3 (mastermind-like transcriptional coactivator 3): (increased amount) maml3<cq131/cq131> ZDB-PUB-221228-3; (collapsed) maml3<cq131/cq131>; f1Tg ZDB-PUB-221228-3
- map4k4 (mitogen-activated protein kinase kinase kinase kinase 4): (increased area) twu34Tg + MO2-map4k4 ZDB-PUB-230502-40
- mapk8a: (cardiac muscle cell decreased amount) mapk8a<n2/n2> (AB) ZDB-PUB-200519-3; (decreased length) mapk8a<n2/n2>; twu34Tg (AB) ZDB-PUB-200519-3; (decreased functionality) mapk8a<n2/n2> (AB) ZDB-PUB-200519-3; 2 more
- mapre1b: (ventricular cardiac muscle cell action potential propagation velocity) AB/TU + CRISPR1-mapre1b + CRISPR2-mapre1b + CRISPR3-mapre1b ZDB-PUB-210608-12; (ventricular cardiac muscle cell action potential increased duration) AB/TU + CRISPR1-mapre1b + CRISPR2-mapre1b + CRISPR3-mapre1b ZDB-PUB-210608-12

Phenotype: cardiac ventricle
Cavitated compound organ that receives blood flow from the atrium and delivers blood to the body via the aorta. Valves are present to direct flow. There are only two chambers present in the fish heart.
Identifier: ZFA:0000009
Synonyms: ventricle
Parent terms: is a anatomical entity; is a cavitated compound organ; part of heart
Child terms with annotated genes: ventriculo bulbo valve (8); ventricular endocardium (7); ventricular epicardium (3); ventricular myocardium (48); atrioventricular valve (37); cardiac ventricle lymph vessel (3)
